GO term: ribosomal subunit export from nucleus
Species: Aspergillus nidulans FGSC A4
Database: Gene Ontology annotations
Description: The directed movement of a ribosomal subunit from the nucleus into the cytoplasm.
Identifier: GO:0000054
Synonyms: ribosomal subunit export from cell nucleus; ribosomal subunit export out of nucleus; ribosomal subunit transport from nucleus to cytoplasm; ribosomal subunit-nucleus export
Parent terms: is a ribosome localization; is a nuclear export; is a establishment of organelle localization; part of ribosome biogenesis
Child terms with annotated genes: ribosomal large subunit export from nucleus (10); ribosomal small subunit export from nucleus (8)
Aspect: biological process
Evidence codes: IBA biological aspect of ancestor; IEA electronic annotation

Genes annotated directly (2):
- ANIA_02263 (ribosome biogenesis GTPase LSG1): involved in, IBA; IEA
- tif6: involved in, IBA; IEA

Genes annotated directly: involved in, IEA (7):
- ANIA_07143 (putative ribosome associated DnaJ chaperone Zuotin)
- ANIA_00843 (40S ribosomal protein uS7)
- ANIA_04862 (GTPase-activating protein RNA1)
- ANIA_05865 (putative GTPase NOG1)
- ANIA_03413 (40S ribosomal protein uS5)
- ANIA_04087 (ribosomal 40S subunit protein S3)
- ANIA_05482 (Ran GTPase)

Further genes annotated to more specific terms (13):
ANIA_01711, ANIA_05789, ANIA_06902, ANIA_06912, nop9, ANIA_06143, ANIA_02262, ANIA_00844, ANIA_01666, ANIA_02210, ANIA_01215, ANIA_01401, ANIA_01238
